Organism: Mus musculus
Source: Gene Ontology annotations
Aspect: biological process
Evidence codes: IBA biological aspect of ancestor; IEA electronic annotation; IGI genetic interaction; IMP mutant phenotype; ISO sequence orthology; ISS sequence or structural similarity

Genes annotated directly (6):
- Apom (apolipoprotein M): involved in, IMP PMID:15793583; IBA
- Apoc2 (apolipoprotein C2): involved in, IBA; IEA; ISO
- Apoa2 (apolipoprotein A-II): involved in, IEA; ISO
- Scarb1 (scavenger receptor class B, member 1): involved in, IEA; ISO; ISS PMID:9211901
- Apoe (apolipoprotein E): involved in, IEA; ISO
- Ldlr (low density lipoprotein receptor): involved in, IGI with RNAcentral:URS0000070CD2_10090 (occurs in liver) PMID:25524771

GO term: high-density lipoprotein particle clearance
The process in which a high-density lipoprotein particle is removed from the blood via receptor-mediated endocytosis and its constituent parts degraded.
Identifier: GO:0034384
Synonyms: HDL clearance
Parent terms: is a plasma lipoprotein particle clearance
